Gene set: PRDM1 (mouse)
Species: Mus musculus
Database: Enrichr library TRANSFAC and JASPAR PWMs
Set type: genes with a predicted binding motif of a transcription factor near the promoter
Resource: http://jaspar.genereg.net/html/DOWNLOAD/

Genes (196):
Marchf1, 4930558K02Rik, A1bg, Aadacl2fm1, Aadacl4fm1, Abhd17a, Ablim1, Acadl, Ace2, Acvr1c, Adamts6, Adgra3, Adora1, Adora3, Agps, AI848100, Akr1c20, Amigo2, Ankef1, Ankrd9, Apol11a, Apol11b, Arl8b, Armc8, Aurkb,
AW112010, Bard1, BC048599, BC094916, Bid, Bloc1s6, Ccdc116, Cd274, Cdh8, Cdkl4, Cep70, Chek1, Cnot9, Cpped1, Cpxcr1, Csf2rb2, Cthrc1, Ctu1, Cul1, Cxadr, Cypt12, Ddx21, Dennd2b, Dennd4b, Derl2,
Dnase1l3, Dnm3, Dppa4, Dusp16, Elavl2, Elmo3, Eme1, Entpd3, Epsti1, Erap1, F13b, Fbxo6, Fgl2, Fhl4, Fip1l1, Fmo2, Foxb2, Fryl, Fyn, Galnt11, Galnt7, Gbp2, Ggnbp1, Glrp1, Glt8d1,
Gm15427, Golga7, Gpr15, Grk4, Gucd1, Hdac7, Dap, Ifi209, Ifit1, Ifit1bl2, Ifna16, Il15, Il18bp, Irf2, Klrk1, Kynu, Lif, Lima1, Limk2, Lmtk2, Lrig3, Lrrc7, Ly86, Maneal, Marf1,
Matcap2, Mcf2, Mfsd1, Mrpl27, Mtm1, Mx2, Nae1, Nhlh2, Myc, Nop14, Cnp, Nucb1, Or14c43, Id3, Or2t47, Or2y17, Or4c3d, Or4f14, Or5d16, Or5w14, Or7a36, Or9q2, Or9s18, Osbpl3, Pax5,
Paxip1, Pmfbp1, Podxl2, Prkaa1, Psmb10, Psmb8, Psmd14, Psmd7, Ptges3l, Ptprb, Purg, Qsox1, Rad50, Rasa1, Rassf5, Rbck1, Ret, Rfesd, Rpl18a, Rtcb, Rtkn, Scfd1, Sebox, Selenbp2, Sgk2,
Sh3kbp1, Skor2, Slc26a3, Slc39a10, Slc45a4, Slurp1, Snca, Snrpd3, Snx32, Sult3a2, Sytl2, Tap2, Tapbp, Tapbpl, Tbc1d22a, Tbc1d8b, Tcf15, Tex14, Tfap2a, Tfip11, Tjp2, Tnfrsf14, Tnfsf13b, Tnfsf15, Tnmd,
Top2a, Trim21, Ttbk2, Tut4, Veph1, Vgll3, Vmn1r18, Vmn1r19, Vmn2r69, Vstm2b, Wars1, Wdr25, Xcr1, Xrcc4, Ydjc, Zbtb6, Zc3h12b, Zfp318, Zfp518a, Zfp92, Zmat1
